peptidyl-lysine deacetylation
Candida tropicalis MYA-3404, Gene Ontology annotations

The removal of an acetyl group from an acetylated lysine residue in a peptide or protein.

Identifier: GO:0034983
Parent terms: is a protein deacetylation; is a peptidyl-lysine modification
Aspect: biological process
Evidence codes: IEA electronic annotation

Genes annotated directly (1):
- HOS2 (histone deacetylase): acts upstream of or within, IEA
